Organism: Homo sapiens
Source: DisGeNET, all sources
Class: Finding

Score 0.1 to 0.3 (61):
- ACP5 (acid phosphatase 5, tartrate resistant)
- CD19 (CD19 molecule)
- MS4A1 (membrane spanning 4-domains A1)
- CD81 (CD81 molecule)
- CHRNA1 (cholinergic receptor nicotinic alpha 1 subunit)
- CHRNB1 (cholinergic receptor nicotinic beta 1 subunit)
- CHRND (cholinergic receptor nicotinic delta subunit)
- CHRNE (cholinergic receptor nicotinic epsilon subunit)
- COL2A1 (collagen type II alpha 1 chain)
- COL6A1 (collagen type VI alpha 1 chain)
- COL13A1 (collagen type XIII alpha 1 chain)
- CR2 (complement C3d receptor 2)
- CSF2RA (colony stimulating factor 2 receptor subunit alpha)
- CSF2RB (colony stimulating factor 2 receptor subunit beta)
- CTLA4 (cytotoxic T-lymphocyte associated protein 4)
- DKC1 (dyskerin pseudouridine synthase 1)
- DNASE1L3 (deoxyribonuclease 1L3)
- FLNB (filamin B)
- GALNS (galactosamine (N-acetyl)-6-sulfatase)
- GLB1 (galactosidase beta 1)
- HLA-B (major histocompatibility complex, class I, B)
- HLA-DPA1 (major histocompatibility complex, class II, DP alpha 1)
- HLA-DPB1 (major histocompatibility complex, class II, DP beta 1)
- HPS1 (HPS1 biogenesis of lysosomal organelles complex 3 subunit 1)
- LRP4 (LDL receptor related protein 4)
- MUSK (muscle associated receptor tyrosine kinase)
- NFKB1 (nuclear factor kappa B subunit 1)
- NFKB2 (nuclear factor kappa B subunit 2)
- DDR2 (discoidin domain receptor tyrosine kinase 2)
- OAS1 (2'-5'-oligoadenylate synthetase 1)
- PRKCD (protein kinase C delta)
- PRTN3 (proteinase 3)
- RAPSN (receptor associated protein of the synapse)
- SCN4A (sodium voltage-gated channel alpha subunit 4)
- SFTPC (surfactant protein C)
- SGCG (sarcoglycan gamma)
- TSC1 (TSC complex subunit 1)
- TSC2 (TSC complex subunit 2)
- TTN (titin)
- TNFSF12 (TNF superfamily member 12)
- IKZF1 (IKAROS family zinc finger 1)
- AGTPBP1 (ATP/GTP binding carboxypeptidase 1)
- TNFRSF13B (TNF receptor superfamily member 13B)
- PTPN22 (protein tyrosine phosphatase non-receptor type 22)
- ICOS (inducible T cell costimulator)
- LRP12 (LDL receptor related protein 12)
- QRICH1 (glutamine rich 1)
- TRAPPC11 (trafficking protein particle complex subunit 11)
- PIEZO2 (piezo type mechanosensitive ion channel component 2)
- GZF1 (GDNF inducible zinc finger protein 1)
- MEGF10 (multiple EGF like domains 10)
- HPS4 (HPS4 biogenesis of lysosomal organelles complex 3 subunit 2)
- NLRP3 (NLR family pyrin domain containing 3)
- TNFRSF13C (TNF receptor superfamily member 13C)
- RNF168 (ring finger protein 168)
- ASXL1 (ASXL transcriptional regulator 1)
- AK9 (adenylate kinase 9)
- DOK7 (docking protein 7)
- AGRN (agrin)
- CHCHD10 (coiled-coil-helix-coiled-coil-helix domain containing 10)
- TTN-AS1 (TTN antisense RNA 1)

Disease: Restrictive ventilatory defect
UMLS: C3277226
